# forebrain radial glial cell differentiation

Organism: Bos taurus
Source: Gene Ontology annotations
Aspect: biological process
Evidence codes: IEA electronic annotation; ISS sequence or structural similarity

The process in which neuroepithelial cells of the neural tube give rise to radial glial cells, specialized bipotential progenitors cells of the forebrain. Differentiation includes the processes involved in commitment of a cell to a specific fate.

Genes annotated directly (2):
- METTL14 (methyltransferase 14, N6-adenosine-methyltransferase non-catalytic subunit): involved in, ISS; IEA
- HES1 (hes family bHLH transcription factor 1): involved in, ISS

Identifier: GO:0021861
Synonyms: radial glial cell differentiation in forebrain
Parent terms: is a radial glial cell differentiation; part of forebrain generation of neurons
